Organism: Homo sapiens
Source: Harmonizome dataset HMDB Metabolites of Enzymes
Set type: metabolite
Association: protein-metabolite associations by manual literature curation
Measurement: association by literature curation

Genes (39):
B3GALT5, B3GNT5, CD1A, CD1B, CD1C, CD1D, CD1E, CPTP, GBA2, GBGT1, GLTP, GLTPD2, GM2A, GPAA1, LBP, NPC2, PIGA, PIGB, PIGC, PIGF, PIGG, PIGH, PIGK, PIGL, PIGM,
PIGN, PIGO, PIGP, PIGQ, PIGS, PIGT, PIGU, PIGV, PIGW, PIGX, PIGY, PIGZ, PLEKHA8, PLEKHA8P1

Gene list: Ganglioside GT1b (d18:1/12:0)
Link: http://www.hmdb.ca/metabolites/HMDB11977
